KP-N-YN
Homo sapiens, Enrichr library DepMap CRISPR GeneDependency CellLines 2023

Set type: genes whose CRISPR knockout reduces the fitness of a cancer cell line
Resource: https://depmap.org/

Genes (273):
ABHD11, ABRAXAS1, AKR1B15, AKTIP, AMY2A, APOOL, AQP7, ARL4D, ASCC3, ATP5MC1, ATP5MC2, ATP5MG, ATP5MGL, AVPR1A, BARD1, BCAS3, BET1, BMF, BMPR1A, BRD1, BRPF1, CA5A, CACNB3, CCDC43, CDC25A,
CDK6, CDS2, CENPP, CEP131, CHTF8, CIAO2A, CIT, CKS2, CNIH4, CNOT7, CNOT9, COIL, COMMD5, COX6C, COXFA4, CPAMD8, CRAMP1, CSH2, CTAGE9, DEFB129, DRG1, DROSHA, DSTN, DUSP22, DUXA,
EAF1, EEF1A1, EIF1AY, EIF3L, ENPP7, EP300, EXOC7, EXOC8, FAAP24, FCGR1A, FERMT2, FERMT3, FKBP1A, FOXO3, FURIN, FZR1, GATA3, GGT1, GJC1, GLRX3, GOLT1B, GPATCH1, GRAP, GSTM4, H2AC7,
HAND2, HAO2, HDAC2, HEXIM1, HIGD2A, HNRNPA1L2, HNRNPUL2, IDI1, IGF1R, IL18, INS, INTS15, INTS4, IRS2, ISL1, KBTBD2, KCNA10, KCNJ9, KIF14, KMT5B, KRAS, KRT8, KRTAP10-1, KRTAP17-1, KRTAP21-1,
KRTAP4-3, KRTAP4-9, LCE1F, LCE2C, LDB1, LIG1, LIMD2, LLPH, LRP8, LRRC37A2, LRRC37A3, LSM12, LST1, LTF, MANF, MAP1LC3B, MAPRE1, MED10, MED7, MEIOC, MIB1, MICOS10, MICOS13, MIX23, MKRN1,
MT1F, MT1G, MTRF1L, MUC20, MXRA7, MYBL2, MYCN, MZT2A, NACA2, NASP, NCKAP1, NCOA4, NDE1, NDUFB1, NDUFB4, NFE2L3, NME2, NONO, NPC1L1, NPM1, NRBF2, NUTM2A, NXT1, OR10A4, OR10C1,
OR1E2, OR2T2, OR4C46, OR4D1, OR4K1, OR6C6, OR7G2, OVGP1, PABIR1, PCM1, PCNX2, PDCD6IP, PHF12, PIK3CA, PLEKHM1, PNKP, POLE3, PRAMEF18, PRDX2, PSAT1, PSTK, PTAR1, PTMS, PYM1, RAB11A,
RABL2A, RASA4, REV3L, RFC1, RFWD3, RGP1, RGPD4, RHBDF1, RHOC, RNASEK, RNF168, RPL13A, RPL15, RPL21, RPL23A, RPL35A, RPL36A, RPL6, RPL7L1, RPS10, RPS2, RPSA, RRN3, RRP36, RSAD1,
SAP130, SCG5, SCNM1, SDHAF1, SEPHS2, SERF2, SETD1B, SETDB1, SIVA1, SLC16A1, SLC25A5, SLC3A2, SMARCA4, SMG1, SMG8, SMIM3, SMIM7, SNRNP48, SNRPD3, SOWAHC, SOX10, SPRR1A, SPRR1B, SSBP3, SSX5,
STARD7, SUMO2, SYNPO2L, TACC3, TADA2A, TADA3, TAF5L, TAF6L, TCERG1, TDG, TFAP2B, TIGD1, TIMM50, TMEM127, TMEM167A, TMEM230, TMSB10, TMT1A, TNNT2, TOR2A, TRIM43, TSLIG3C, TUBE1, TXNRD1, TYRO3,
UBC, UBE2O, UBE2V1, UBE3D, UBR5, USE1, USP17L13, VTI1B, WDR36, WDR70, WDR83OS, WDR88, WRN, XAGE3, XRCC2, YWHAZ, ZFC3H1, ZMIZ1, ZNF468, ZNF536, ZNF689, ZNF91, ZRANB2
